# POU2F3 (POU class 2 homeobox 3)

Organism: Homo sapiens
Source: TFLink, small-scale evidence

Targets (2):
- SPRR2A (small proline rich protein 2A): inferred by curator [TRED, TRRUST]; PMID 17202159, 29087512, 8816448
- CDK11B (cyclin dependent kinase 11B): inferred by curator [TFactS_via_DoRothea]; PMID 22761861, 15656972
